16707426-SuppTable2
Homo sapiens, Harmonizome dataset GeneSigDB Published Gene Signatures

Study: PMID:16707426
Link: http://genesigdb.org/genesigdb/signaturedetail.jsp?signatureId=16707426-SuppTable2
Set type: PubMedID
Association: gene-PubMedID associations by PubMedID of publication reporting gene signature
Measurement: association by data aggregation

Genes (123):
GARIN1B MAP3K14 IL32 IGFBP1 PDE2A APC CDKL5 NUDT14 PPFIA1 CDK5 HSPG2 KAT2B PFKFB3 DEGS1 MAP3K8 TIMP1 TNFRSF12A HP PIK3R1 SPDEF EGR1 CDCA3 APLN FAP MAPK3
APOA1 PRG4 PGK1 FCGR2B ARHGAP35 HEYL PTPN2 CDC16 ENPP7 H3C10 TIMP3 PMVK STAT2 GPR143 PCSK2 COMT SIPA1L2 FGL1 SDC3 TP53I11 PLTP LAMA5 CDK2AP1 SDC1 VTN
STAT6 EIF3A ELK1 CAND1 PVR CDK20 FCER1G APOC1 NIN SZRD1 NDUFA11 SFPQ EIF4A3 FCRL4 TCF4 STK24 NPEPL1 DDX6 NUMA1 CASP3 HEXB PPP2R5C NRP2 CYP3A7 SGK2
IER3 CYP11B1 MLANA PWP1 TIMP2 AGAP2 PGM2 CPNE5 FGL2 FGF20 PLA2R1 DYNC1LI2 STAT3 MARCHF7 H2BC21 PARVB PRH1 LYZL6 POU5F1 CDCA5 HIPK2 MED28 IGLL1 CDH24 PRKAR1A
PER3 RRAD DSTN FGA AGRN PRKACA G3BP1 TMPRSS13 OS9 CDK2 NDUFS8 NFKBIE CIDEB SLA MIB2 COX7A2 PZP PDHA1 KPNB1 DNM2 PEX2 BGN CDKN1A
